Organism: Mus musculus
Source: Gene Ontology annotations
Aspect: molecular function
Evidence codes: IEA electronic annotation; ISO sequence orthology; ISS sequence or structural similarity

Genes annotated directly (1):
- Brd3 (bromodomain containing 3): enables, ISS; IEA; ISO

GO term: histone H3K9cr reader activity
A histone reader that recognizes a histone H3 crotonylated at lysine 9.
Identifier: GO:0140019
Parent terms: is a histone H3 reader activity
